microRNA set: Slc16a7
Species: Mus musculus
Database: miEAA, miRTarBase mature

microRNAs (3):
- mmu-miR-26a-5p
- mmu-miR-433-3p
- mmu-miR-9-5p
